Disease: autosomal dominant intellectual developmental disorder 75
Species: Xenopus tropicalis
Database: Alliance of Genome Resources disease annotations
Description: An autosomal dominant intellectual developmental disorder that has material basis in heterozygous mutation in the DHX9 gene on chromosome 1q25.
Identifier: DOID:0061048
Synonyms: DHX9-RELATED DISORDER; MRD75
Parent terms: is a autosomal dominant intellectual developmental disorder
Evidence codes: IEA electronic annotation

Associated genes (1):
- dhx9 (DEAH-box helicase 9): implicated via orthology, IEA based on DHX9 (Hsa)
